Diamond-Blackfan anemia 19
Homo sapiens, Rat Genome Database disease ontology annotations

A Diamond-Blackfan anemia that has material basis in heterozygous mutation in the RPL35 gene on chromosome 9q33.3.

Identifier: DOID:0111886
Synonyms: DBA19; RPL35-RELATED CONDITION; RPL35-related Diamond-Blackfan anemia
Parent terms: is a autosomal dominant disease; is a Diamond-Blackfan anemia
Evidence codes: IAGP association of genotype and phenotype

Genes annotated directly (1):
- RPL35 (ribosomal protein L35): IAGP from ClinVar; IAGP from OMIM; IAGP from ClinVar PMID:28492532
